SIRT6 H1-hESC hg19
Homo sapiens, Enrichr library ENCODE TF ChIP-seq 2015

Set type: target genes near binding peaks of a transcription factor in ChIP experiments
Resource: http://genome.ucsc.edu/ENCODE/downloads.html

Genes (1999):
AAMDC, AAR2, AARS1, ABCE1, ABHD18, ABHD5, ACAA2, ACAD10, ACADM, ACBD5, ACOT13, ACP2, ACP6, ACSS3, ACTL6A, ACTR10, ACTR1A, ACTR3, ADAM10, ADAMTS19, ADAMTSL3, ADH5, ADPRM, AFAP1, AFTPH,
AGA, AGBL2, AGGF1, AGL, AIP, AIRIM, AK2, AKAP8, AKAP8L, AKR1A1, ALDH2, ALDH7A1, ALDOC, ALG1, ALG13, ALG5, ALKBH1, ALS2, ALX1, AMIGO3, AMT, AMZ2, ANAPC10, ANAPC13, ANAPC16,
ANGEL2, ANKRA2, ANKRD13C, ANKRD13C-DT, ANKRD2, ANKRD37, ANKRD42, ANO2, ANO6, ANXA11, ANXA2R, AP1M2, AP1S2, AP4B1, APEX1, APOBEC2, APOM, APPBP2, APPL2, AQR, ARB2A, AREL1, ARFIP1, ARHGAP1, ARHGAP5-AS1,
ARHGDIA, ARHGEF6, ARID3B, ARID4B, ARIH1, ARK2N, ARL1, ARL15, ARL16, ARMCX3, ARMH3, ARPC2, ARPC3, ARPP19, ARSK, ART5, ASB3, ASF1A, ASH2L, ASTE1, ATAD2, ATAD5, ATF2, ATF7IP, ATG10,
ATG2A, ATG4C, ATG5, ATG7, ATL3, ATM, ATP13A1, ATP1A1-AS1, ATP2A1, ATP5F1A, ATP5F1B, ATP5PF, ATP5PO, ATP6V0A4, ATP6V0E1, ATP6V1E1, ATP6V1H, ATP8B1, ATP8B4, ATPAF2, ATRX, ATXN2, AURKAIP1, AVL9, AZI2,
B2M, B3GALNT1, B3GALT4, B3GAT3, B9D2, BABAM1, BAG2, BAG4, BATF2, BBS10, BBS4, BBX, BCCIP, BCL2L13, BCL7B, BCO1, BCRP2, BDP1, BECN1, BEX3, BIN3, BIRC2, BLM, BLOC1S5, BLOC1S5-TXNDC5,
BLZF1, BMAL2, BMS1, BMS1P4, BOD1L1, BORCS8, BORCS8-MEF2B, BRD1, BRIX1, BRME1, BSDC1, BTAF1, BTD, BTF3L4, BTG3, BUB1B, BUD13, BYSL, C10orf88, C10orf95, C11ORF48, C11orf58, C11orf65, C11orf71, C15orf61,
C16orf46, C17orf107, C17orf75, C18ORF21, C18orf32, C1QL3, C1R, C21orf91, C22orf23, C2CD3, C2CD5, C2orf42, C2orf76, C3orf38, C5orf15, C5orf24, C6orf89, C8orf44, C8orf44-SGK3, C9orf72, CA11, CA14, CACNA1F, CACNG3, CALCA,
CAMKMT, CAMLG, CAPN5, CAPZA1, CASD1, CBLL1, CBY1, CC2D1A, CCDC110, CCDC12, CCDC121, CCDC134, CCDC137, CCDC138, CCDC142, CCDC163, CCDC167, CCDC174, CCDC184, CCDC191, CCDC39, CCDC59, CCDC6, CCDC66, CCDC82,
CCDC88A, CCDC9, CCDC90B, CCDC97, CCL2, CCNB1IP1, CCNDBP1, CCNG2, CCNI, CCNP, CCNT2, CCT4, CD274, CD2BP2, CDADC1, CDC123, CDC26, CDC27, CDC37L1, CDC45, CDC50A, CDC5L, CDC73, CDHR3, CDIN1,
CDIPT, CDK13, CDK19, CDK4, CDK5, CDKL2, CDKL3, CECR3, CELF6, CENPK, CENPL, CENPO, CENPP, CENPQ, CENPS, CENPS-CORT, CENPU, CEP170, CEP57, CERS5, CES3, CETN3, CFAP20, CFAP298, CFAP68,
CGGBP1, CGRRF1, CHAD, CHCHD5, CHD2, CHORDC1, CHST4, CHST8, CHUK, CIAO2A, CIRSR, CLCN3, CLCN4, CLDN1, CLDN23, CLDN3, CLK1, CLK2, CLNS1A, CLSPN, CLTA, CLTC, CLTCL1, CMC1, CMC2,
CMSS1, CMTM3, CMTM8, CNKSR1, CNOT1, CNOT4, CNOT7, CNOT8, CNTROB, COA4, COA7, COG3, COG4, COPS2, COPS4, COPS5, COPS7A, COQ10B, COQ4, COQ5, CORIN, COX10, COX16, COX17, COX18,
COX5A, COX6A1, COX7A2, COX8A, CPLANE1, CPNE1, CPSF2, CRADD, CRKL, CRYZL1, CS, CSNK1A1, CSNK1G1, CSRP2, CSTF2, CSTF2T, CSTF3, CTDSPL2, CTH, CTPS1, CTSC, CUL7, CUTC, CWC25, CWC27,
CXCL5, CXorf38, CYB561A3, CYB5R4, CYCS, CYP2R1, CYSTM1, CYYR1, DAD1, DARS2, DBI, DBNDD1, DBT, DCAF10, DCAF12, DCAF6, DCAF8, DCDC2B, DCK, DCLRE1B, DCP1A, DCP2, DCPH1, DCTN5, DCTPP1,
DDB1, DDR2, DDX18, DDX21, DDX27, DDX42, DDX46, DDX5, DECR1, DELE1, DES, DET1, DGCR6L, DHDDS, DHX15, DHX36, DHX38, DICER1, DIS3, DLAT, DLD, DLEU1, DLGAP1-AS1, DMTF1, DNA2,
DNAH6, DNAJA1, DNAJA3, DNAJB12, DNAJB9, DNAJC10, DNAJC14, DNAJC28, DNAJC5G, DNAJC9, DNMT1, DNMT3A, DNTTIP2, DOC2GP, DOLK, DPH7, DPM1, DPP8, DPP9, DPY19L3, DPY19L4, DPY30, DR1, DRC10, DRC8,
DRG1, DSTYK, DTL, DTWD2, DTYMK, DUS2, DXO, DYNC1H1, DYNLT2, DYRK1B, E2F5, E4F1, EAPP, EARS2, EBLN3P, EBPL, ECD, ECH1, ECHDC1, EDC3, EDEM2, EDRF1, EED, EEF1AKMT2, EEF1B2,
EEF1G, EIF2A, EIF2B1, EIF2S1, EIF2S3, EIF3A, EIF3D, EIF3E, EIF4G2, EIF4H, EIPR1, ELAC1, ELMOD3, ELOC, ELOF1, EMB, EMC1, EMC10, EMC3, EMC7, EMCN, EML6, ENOSF1, ENTPD3-AS1, ENY2,
EOMES, EPG5, EPHA3, EPHA4, EPHA5, EPHX4, EPN1, EPRS1, ERAP1, ERC1, ERCC1, ERCC6L, ERCC6L2-AS1, ERGIC2, ERH, ERICH6B, ERLEC1, ERMARD, ERO1A, ESD, ETFB, ETS2, EXD2, EXO1, EXOC1,
EXOC7, EXOSC5, EXOSC7, EXOSC8, EYA3, F11, F2RL1, FAAH, FAM120AOS, FAM120C, FAM124A, FAM135A, FAM13B, FAM149B1, FAM151B, FAM162A, FAM171B, FAM216A, FAM218A, FAM32A, FAM47E, FAN1, FANCI, FANCL, FBXL17,
FBXO16, FBXO28, FBXO38, FBXO39, FBXO40, FBXO45, FBXW4, FCF1, FCHSD1, FDX2, FDXACB1, FERRY3, FEZ1, FGFR1, FGFR1OP2, FIZ1, FKBP15, FKBP3, FLJ37035, FLJ40852, FLNB, FLT1, FLT3LG, FMC1, FOXN1,
FREY1, FRG1, FSTL5, FTL, FTO, FUBP1, FYRD1, FZD4, G3BP1, GABPB1-IT1, GABPB2, GABRA5, GALK2, GAN, GANAB, GARIN5A, GATB, GATC, GBE1, GCH1, GCNT2, GDAP2, GDNF, GDPD1, GEN1,
GFER, GFI1B, GFM1, GFM2, GGA1, GGCT, GGCX, GID4, GIN1, GINS1, GLIPR1L1, GLYR1, GMNN, GNB5, GNL3L, GNMT, GOLGA1, GOLGA5, GOLPH3, GOLT1B, GON7, GOSR1, GOSR2, GOT1L1, GOT2,
GPAM, GPATCH4, GPR143, GPR4, GPRIN2, GRB14, GRHL2, GRP, GRWD1, GSTCD, GSTO2, GTF2A1, GTF2B, GTF2E1, GTF2H1, GTF2H3, GTF3C1, GTF3C2, GTF3C4, GTF3C6, GTPBP10, GTPBP4, GTPBP8, GUCY2C, H2AC11,
H2AC20, H2AX, H2BC5, H2BC6, H2BC8, H2BC9, H3C12, H3C7, H3C8, H4C13, HACD2, HACL1, HADHA, HADHB, HAPLN3, HARS1, HARS2, HAUS1, HAUS2, HBS1L, HDAC1, HDHD2, HEATR5A, HELQ, HERC5,
HERPUD2, HEXIM1, HEXIM2, HFM1, HGS, HIBADH, HIBCH, HIGD1B, HIGD2B, HINFP, HIPK1, HMBS, HMGA1, HMGB1, HMGB2, HMGXB3, HNRNPA1L2, HNRNPDL, HNRNPM, HPD, HPF1, HPX, HSP90AA1, HSPA14, HSPA4,
HSPA4L, HSPA5, HTR3A, HVCN1, HYCC2, IARS1, IDE, IDH3B, IDNK, IER2, IER5, IFNAR1, IFT56, IFT80, IGSF22, IK, IKBKB, IL13RA1, IMP4, INIP, INO80B, INO80B-WBP1, INPP5F, INTS12, INTS14,
INTS2, INTS4, INTS6, INTS9, INTU, IQCN, IRAG1-AS1, IRAK1BP1, IRF6, IST1, ISX, ISY1, ISY1-RAB43, ITGAV, ITLN2, ITM2C, ITPA, ITPKA, ITPR1, IVNS1ABP, IWS1, JMJD1C, JMJD6, JPX, JRKL,
KANSL1L, KAT5, KAT7, KATNB1, KATNIP, KBTBD2, KBTBD4, KBTBD6, KCNE3, KCNN2, KCTD5, KCTD8, KDM1A, KDM4C, KDM5B, KIAA0586, KIAA0825, KIAA1191, KIAA1217, KIF20B, KIF22, KIF9, KIRREL3, KIT, KLC1,
KLHL18, KLHL28, KLHL3, KLHL42, KNL1, KNSTRN, KNTC1, KRABD4, KRIT1, KRR1, KRT75, KRTAP3-1, KRTCAP3, KTI12, KYAT3, LACC1, LACTB, LAMTOR5, LARP1, LARP4, LARP7, LARS1, LAS1L, LBX1, LCMT2,
LDAH, LEMD3, LEO1, LETMD1, LGALSL, LHFPL6, LIN28B, LIN52, LIN54, LINC00051, LINC00339, LINC00467, LINC00955, LINC01512, LINC01549, LINC02716, LINC03042, LIPT1, LITAF, LOC100129361, LOC100130581, LOC100130890, LOC100131067, LOC100131564, LOC100132273,
LOC100132356, LOC100133286, LOC100133315, LOC100134713, LOC100144602, LOC100289361, LOC100293516, LOC100499177, LOC100505549, LOC100505648, LOC100505658, LOC100505783, LOC100505826, LOC100505894, LOC100506233, LOC100506368, LOC100506472, LOC100506599, LOC100506804, LOC100506866, LOC100506874, LOC100507050, LOC100507053, LOC100507240, LOC100507266,
LOC100507567, LOC100507634, LOC146513, LOC148709, LOC152217, LOC153684, LOC220906, LOC221442, LOC254100, LOC283440, LOC284385, LOC284801, LOC286059, LOC286467, LOC338739, LOC340037, LOC344967, LOC374443, LOC386758, LOC400084, LOC401588, LOC440356, LOC643669, LOC643770, LOC644145,
LOC645431, LOC646851, LOC646862, LOC652276, LOC728613, LOC729013, LOC729156, LOC729177, LONP1, LOX, LPXN, LRBA, LRG1, LRIF1, LRP6, LRPPRC, LRRC2, LRRC40, LRRC46, LRRC47, LRRC49, LRRC4C, LRRC55, LRRC57, LRRC8D,
LRRN4CL, LSM1, LSM3, LSM4, LTAP1, LTK, LTN1, LUZP6, LYRM7, LYSMD1, LYSMD3, MAD2L1, MAGED1, MAGOHB, MAIP1, MAK16, MAML2, MAN2C1, MAP3K13, MAPDA, MAPK1IP1L, MAPK6, MAPK8IP3, MAPKAPK5, MARCHF7,
MARK3, MAT2B, MBD5, MBIP, MBLAC2, MBNL2, MC1R, MCCC2, MCM8, MCOLN1, MDH2, MDM2, MDM4, MDN1, MDP1, MED10, MED15, MED17, MED18, MED20, MED22, MED23, MED4, MEF2B, MEGF10,
METAP1D, METAP2, METTL18, METTL23, METTL25, METTL2B, MFAP1, MGA, MGARP, MGAT2, MGC72080, MICU2, MIEF1, MIGA2, MINDY2, MINDY3, MIR1238, MIR142, MIR1539, MIR19B1, MIR20A, MIR22, MIR2276, MIR3064, MIR3143,
MIR3175, MIR3176, MIR3178, MIR3193, MIR320A, MIR3655, MIR3661, MIR3667HG, MIR423, MIR4638, MIR4651, MIR487A, MIR632, MIR657, MIR92A1, MIR933, MIR939, MIS12, MIS18A, MITD1, MIX23, MKRN1, MKRN2, MKS1, MLLT10P1,
MLXIP, MMAA, MMACHC, MMUT, MNS1, MOCS3, MORC3, MPZL2, MRE11, MRFAP1L1, MRPL1, MRPL10, MRPL13, MRPL30, MRPL34, MRPL35, MRPL47, MRPL48, MRPL53, MRPL58, MRPS16, MRPS18C, MRPS21, MRPS31, MRPS33,
MRPS35, MRTO4, MTARC1, MTARC2, MTBP, MTCL1, MTERF1, MTERF4, MTFR2, MTG2, MTHFD1, MTIF2, MTIF3, MTMR11, MTMR9, MTPN, MTR, MTRF1L, MYLK-AS1, MYO19, MYO1E, MYO9B, MYSM1, MZF1, NAA15,
NAA38, NACA, NAGK, NAP1L3, NAPEPLD, NARS2, NCBP2, NCEH1, NCSTN, NDUFA11, NDUFA13, NDUFA2, NDUFA3, NDUFA6, NDUFA7, NDUFAF1, NDUFB1, NDUFB3, NDUFB4, NDUFB7, NDUFS1, NDUFS3, NECAP1, NECAP2, NEDD1,
NEK11, NEK3, NEK5, NEK9, NEMF, NEMP1, NEO1, NEU3, NEUROD4, NEXN, NFIA, NFKBIA, NFYA, NGRN, NHLRC1, NIF3L1, NIT1, NKIRAS1, NMBR, NME1, NME1-NME2, NME7, NME9, NMNAT1, NOB1,
NOCT, NOL11, NOL7, NOL8, NOP10, NOP58, NOSIP, NR1H2, NRBF2, NRG2, NSA2, NSL1, NSMAF, NSRP1, NT5C, NTHL1, NUDCD2, NUDCD3, NUDT19, NUDT5, NUDT9, NUF2, NUFIP2, NUP155, NUP188,
NUP35, NUP42, NUP43, NUP54, NUP85, NUTF2, NUTM1, ODAD4, ODZ3, OFD1, OGA, OIP5, ORC1, ORC2, ORC3, ORC6, ORMDL1, OSBPL1A, OSGEP, OSGIN2, OST4, OTUD5, OVCA2, OXLD1, OXSR1,
P2RY1, PA2G4, PAAF1, PAGR1, PALB2, PALS1, PANK1, PANK2, PAPOLA, PAQR4, PARP16, PARP2, PARP3, PARPBP, PARVA, PAWR, PCBD2, PCBP1, PCBP2, PCCA, PCDH20, PCDH7, PCDHAC1, PCDHGC3, PCMTD1,
PCNA-AS1, PCNP, PCNX1, PCYT1A, PDCD10, PDCD2L, PDCD6, PDCD6IP, PDE12, PDE4B, PDIA4, PELI1, PEMT, PET117, PEX12, PEX26, PEX39, PFDN1, PFDN2, PGBD2, PGBD4, PGK1, PGM1, PGM2L1, PGPEP1,
PHACTR4, PHC3, PHIP, PHOX2B, PIBF1, PIGL, PIGM, PIGW, PIH1D1, PIKFYVE, PJVK, PKN2, PLA2G4D, PLAA, PLCXD1, PLEKHA8P1, PLEKHG5, PLK3, PLLP, PLPBP, PLPP5, PLS1, PMF1, PMF1-BGLAP, PMS1,
PNPLA6, POC1A, POFUT3, POLB, POLD1, POLG, POLI, POLM, POLR1B, POLR1F, POLR1H, POLR2F, POLR3C, POLR3D, POLR3G, POP1, POR, POU2F1, POU3F4, PPA2, PPCDC, PPFIBP2, PPIC, PPID, PPM1G,
PPME1, PPP1R13L, PPP2CA, PPP2R1B, PPP2R3C, PPP4R3B, PPP6C, PPWD1, PRAF2, PRDM10-DT, PRELID3A, PREPL, PRH1-PRR4, PRIMPOL, PRKCD, PRKCI, PRKCSH, PRKRA, PRKRIP1, PRMT2, PRMT3, PRORP, PRORSD1P, PRPF18, PRPF31,
PRPF38A, PRPF39, PRPF4, PRPF40A, PRPF8, PRPH, PRR14L, PRRC1, PRSS30P, PRTFDC1, PSMB2, PSMB4, PSMC1, PSMC4, PSMC5, PSMD14, PSMD6, PSMD8, PSMD9, PTBP2, PTGER1, PTGER2, PTGER4, PTGES, PTGR2,
PTK2B, PTPN23, PTPN9, PTPRD, PTRH2, PUM1, PURB, PUS7, QPCTL, QTRT2, RAB10, RAB11A, RAB11B, RAB14, RAB25, RAB28, RAB30, RAB35, RAB3GAP2, RAB5A, RAB5B, RABEPK, RABGAP1, RABGEF1, RABL3,
RAD1, RAD23B, RAD50, RAD51, RAD51AP1, RAD9B, RALBP1, RALGAPB, RANBP2, RANBP6, RANGRF, RAPGEF6, RARA, RARS2, RASSF10, RASSF9, RBBP4, RBBP6, RBBP8NL, RBFA, RBM12, RBM12B, RBM18, RBM23, RBM26-AS1,
RBM27, RBM34, RBM42, RBM43, RBM48, RBM4B, RBM6, RBM7, RBMXL1, RBP5, RC3H2, RCBTB1, RCHY1, RECQL, RECQL5, REEP3, REL, RETSAT, REXO2, REXO4, RFC1, RFC3, RFC4, RGS2, RGS5,
RGS7, RHBDD1, RHBDL2, RHEBL1, RHOV, RIBC2, RIDA, RIGI, RILP, RIPK2, RMDN1, RMND1, RNASE10, RNASEH2A, RNF115, RNF121, RNF135, RNF139, RNF141, RNF217-AS1, RNU11, ROPN1L, RPAP1, RPGRIP1L, RPIA,
RPL13, RPL23, RPL24, RPL27, RPL3, RPL36AL, RPL37A, RPL5, RPL6, RPL7A, RPL7L1, RPPH1, RPS11, RPS13, RPS19BP1, RPS25, RPS26, RPS27, RPS29, RPS4Y1, RRAGA, RRBP1, RRM1, RRM2B, RRP15,
RSRC2, RTRAF, RTTN, RWDD1, S100A14, SAP30, SAP30BP, SAR1B, SART1, SASS6, SAV1, SC5D, SCAF11, SCAF8, SCAI, SCAMP2, SCAMP3, SCAND3, SCARB2, SCARNA17, SCARNA2, SCFD2, SCNM1, SCO1, SCRN3,
SCYL3, SDF2, SEC14L1, SEC24A, SEC24C, SEC31A, SELENOH, SEMA3G, SEPTIN10, SERBP1, SERHL2, SERP1, SERPINB1, SERPINI1, SETD1A, SETD4, SETDB1, SETMAR, SEZ6L, SF1, SF3A3, SF3B1, SF3B3, SGSM3, SH2B1,
SH3BGRL3, SH3GLB1, SHFL, SHISA5, SHQ1, SHTN1, SIRT5, SKA3, SKAP2, SKIC3, SKIC8, SLC1A4, SLC25A14, SLC25A17, SLC25A19, SLC25A30, SLC25A32, SLC25A36, SLC25A40, SLC25A5-AS1, SLC25A53, SLC25A6, SLC27A4, SLC30A6, SLC31A1,
SLC33A1, SLC35A3, SLC35A5, SLC35B4, SLC35E1, SLC35E3, SLC35F2, SLC35F5, SLC35G2, SLC36A1, SLC38A6, SLC39A2, SLC39A6, SLC39A9, SLC4A2, SLC60A2, SLC7A6, SLC7A6OS, SLC9B1, SLCO4C1, SLF1, SLIRP, SLIRP-OT1, SLITRK1, SLMAP,
SLTM, SLX4, SMAGP, SMARCA4, SMC1A, SMC1B, SMC2, SMC3, SMC4, SMC6, SMG7-AS1, SMG9, SMIM15, SMIM26, SNAP23, SNAP25, SNHG20, SNHG6, SNHG8, SNORA13, SNORA16A, SNORA24, SNORA63, SNORA65, SNORA70,
SNORA70D, SNORD102, SNORD110, SNORD116-23, SNORD117, SNORD12, SNORD12B, SNORD12C, SNORD139, SNORD19B, SNORD30, SNORD31, SNORD33, SNORD35B, SNORD36B, SNORD42B, SNORD43, SNORD54, SNORD58B, SNORD88C, SNRNP27, SNRNP40, SNRPD1, SNRPE, SNRPG,
SNTG1, SNW1, SNX13, SNX16, SNX2, SOCS4, SOS2, SOX5, SP9, SPART-AS1, SPATA6L, SPATS2, SPECC1L, SPG21, SPG7, SPIN2B, SPIN3, SPMIP5, SPNS1, SPOCK2, SPTLC1, SPTSSB, SRCAP, SREK1, SREK1IP1,
SRP19, SRRM1, SRSF10, SRSF11, SS18, SSBP1, SSTR1, ST20-AS1, ST20-MTHFS, ST7L, ST8SIA4, STAG1, STAG2, STARD10, STARD9, STAT2, STK11IP, STK4, STPG2, STRADA, STUB1, STX18, STX4, STYXL1, SUMF1,
SUMF2, SUMO1, SUPT16H, SUPT20H, SUPT4H1, SUPT6H, SV2B, SYAP1, SYCE2, SYF2, SYNE4, SYNJ2BP, SYNJ2BP-COX16, SYNRG, SYT1, TACO1, TACR1, TAF11, TAF12, TAF13, TAF1B, TAF3, TAF5, TAF6, TAF7,
TAF9, TAFA2, TAGLN, TARDBP, TATDN3, TBC1D13, TBC1D22B, TBC1D5, TBC1D7, TBCE, TCL1B, TCP11L1, TDG, TDP2, TEAD2, TEC, TENT5A, TERC, TFAM, TFG, TFIP11, TFPT, TFRC, TGDS, THADA,
THAP1, THAP10, THAP5, THAP6, THAP9, THBD, THNSL1, THOC1, THRAP3, THSD1P1, THUMPD3, TIAL1, TIGD4, TIGD7, TIMELESS, TIMM13, TIMM21, TIMM22, TIMM44, TIMM9, TIPIN, TIPRL, TKFC, TM2D1, TM2D2,
TMA16, TMBIM6, TMC4, TMCO6, TMED1, TMED7, TMED7-TICAM2, TMEM123, TMEM128, TMEM135, TMEM143, TMEM14B, TMEM150A, TMEM161B, TMEM167A, TMEM179B, TMEM198B, TMEM213, TMEM217, TMEM222, TMEM230, TMEM243, TMEM245, TMEM272, TMEM33,
TMEM35A, TMEM39A, TMEM41A, TMEM41B, TMEM60, TMEM63C, TMEM97, TMF1, TMT1A, TMX2, TMX2-CTNND1, TNC, TNFRSF10D, TNFRSF6B, TNKS, TNNC1, TNPO3, TNR, TOGARAM1, TOGARAM2, TOM1L1, TOMM20, TOMM5, TOP2A, TOPBP1,
TOR3A, TOX4, TP53I3, TPH2, TPI1P2, TPR, TPRKB, TPX2, TRAPPC1, TRAPPC13, TRAPPC2, TRAPPC4, TRAPPC6A, TRAPPC8, TRERF1, TRIAP1, TRIM35, TRIM37, TRIM41, TRIM54, TRIP4, TRMO, TRMT112, TRMT13, TRMT5,
TRMT6, TRPC4, TRPM7, TRUB1, TRUB2, TSC2, TSGA10, TSN, TSPAN12, TSSC4, TSTD1, TTC1, TTC14, TTC17, TTC31, TTC32, TTC33, TTC38, TTC39B, TTC5, TTC8, TTF1, TUBA1A, TXLNA, TXLNG,
TXN, TYW5, U2SURP, UBAC2-AS1, UBAP1, UBAP2, UBE2B, UBE2L6, UBE2Q2P1, UBE2W, UBE2Z, UBFD1, UBLCP1, UBR1, UBR2, UBR4, UBR5, UBR7, UBXN2A, UBXN8, UCHL5, UGGT1, UGT3A2, ULK4, UMPS,
UNC13B, UPF3B, UQCRC2, UROS, USE1, USF1, USO1, USP16, USP24, USP33, USP36, USP4, USP48, USPL1, UTP15, UTP18, UTP23, UTP3, VCPIP1, VCPKMT, VDAC2, VEZT, VIPAS39, VMA22, VMP1,
VPS13A, VPS13B, VPS26C, VPS29, VPS33A, VPS33B, VPS35L, VPS36, VPS45, VPS72, VRK1, VRK2, VSIG10, VTA1, VTI1B, VTRNA1-1, VWA8, WARS2, WASHC4, WBP1, WBP1L, WBP4, WDFY2, WDFY3-AS2, WDHD1,
WDR20, WDR3, WDR33, WDR37, WDR4, WDR45B, WDR48, WDR55, WDR73, WDR75, WDR81, WDR83OS, WDR89, WFIKKN1, WRAP53, WWC2, XPC, XRCC2, XRCC4, XTBD1, YARS1, YBEY, YJU2, YME1L1, YTHDC2,
ZBED11, ZBED5, ZBTB17, ZBTB26, ZBTB45, ZC3H15, ZC3H6, ZC3HC1, ZCCHC17, ZCCHC18, ZCCHC9, ZDHHC19, ZDHHC3, ZFAND4, ZFAND6, ZFP37, ZFP42, ZFR, ZFYVE26, ZFYVE27, ZGRF1, ZKSCAN8, ZMAT2, ZMAT5, ZMPSTE24,
ZMYM5, ZMYND19, ZNF101, ZNF106, ZNF140, ZNF143, ZNF174, ZNF184, ZNF197, ZNF2, ZNF200, ZNF205, ZNF207, ZNF212, ZNF215, ZNF226, ZNF227, ZNF251, ZNF252P-AS1, ZNF253, ZNF26, ZNF266, ZNF271P, ZNF274, ZNF300,
ZNF302, ZNF317, ZNF326, ZNF331, ZNF33B, ZNF346, ZNF35, ZNF396, ZNF398, ZNF408, ZNF410, ZNF425, ZNF426, ZNF43, ZNF430, ZNF431, ZNF432, ZNF433, ZNF446, ZNF451, ZNF460, ZNF48, ZNF484, ZNF490, ZNF528,
ZNF546, ZNF557, ZNF561, ZNF565, ZNF566, ZNF568, ZNF571, ZNF573, ZNF582, ZNF585A, ZNF614, ZNF621, ZNF622, ZNF653, ZNF660, ZNF670, ZNF670-ZNF695, ZNF674, ZNF684, ZNF689, ZNF74, ZNF75A, ZNF766, ZNF770, ZNF771,
ZNF780A, ZNF785, ZNF791, ZNF793, ZNF805, ZNF81, ZNF829, ZNF830, ZNF833P, ZNF837, ZNF843, ZNF875, ZNF876P, ZNF91, ZNHIT3, ZNHIT6, ZNRD2, ZRANB3, ZSCAN12, ZSCAN2, ZSCAN22, ZSCAN30, ZSCAN32, ZSWIM7
